Organism: Homo sapiens
Source: Probes & Drugs

Targets (12):
- HDAC1 (histone deacetylase 1): cellular pActivity 6.95
- HDAC10 (histone deacetylase 10): cellular pActivity 8.55
- HDAC11 (histone deacetylase 11): cellular pActivity 8.49
- HDAC2 (histone deacetylase 2): cellular pActivity 8.54
- HDAC3 (histone deacetylase 3): cellular pActivity 8.47
- HDAC4 (histone deacetylase 4): cellular pActivity 8.49
- HDAC5 (histone deacetylase 5): cellular pActivity 6.12
- HDAC6 (histone deacetylase 6): cellular pActivity 7.44
- HDAC7 (histone deacetylase 7): cellular pActivity 8.49
- HDAC8 (histone deacetylase 8): cellular pActivity 7.62
- HDAC9 (histone deacetylase 9): cellular pActivity 8.49
- NCOR2 (nuclear receptor corepressor 2): cellular pActivity 8.47

Compound: Purinostat
